nucleus-vacuole junction
Homo sapiens, Gene Ontology annotations

An organelle membrane contact site formed between the vacuole membrane and the outer nuclear membrane. In S. cerevisiae these contacts are mediated through direct physical interaction between Vac8p and Nvj1p.

Identifier: GO:0071561
Synonyms: nucleus-vacuole membrane contact site; NV junction; NVJ
Parent terms: is a organelle membrane contact site
Aspect: cellular component
Evidence codes: IBA biological aspect of ancestor

Genes annotated directly (1):
- PIK3R4 (phosphoinositide-3-kinase regulatory subunit 4): is active in, IBA
